# acute-phase response (GO:0006953)

Organism: Rattus norvegicus
Source: miEAA, GO Annotations indirect mature

microRNAs (7):
rno-miR-124-3p, rno-miR-17-5p, rno-miR-182, rno-miR-206-3p, rno-miR-433-3p, rno-miR-450a-5p, rno-miR-98-5p
